Organism: Rattus norvegicus
Source: miEAA, GO Annotations indirect mature

microRNAs (1):
rno-miR-350

microRNA set: response to osmotic stress (GO:0006970)
